# glycerol-3-phosphate dehydrogenase (NADP+) activity

Organism: Escherichia coli K-12
Source: Gene Ontology annotations
Aspect: molecular function
Evidence codes: EXP inferred from experiment; IEA electronic annotation

NADP+ + sn-glycerol 3-phosphate = dihydroxyacetone phosphate + H+ + NADPH.

Genes annotated directly (1):
- gpsA (glycerol-3-phosphate dehydrogenase): enables, EXP PMID:28326; EXP PMID:355254; IEA

Identifier: GO:0141153
Synonyms: glycerol phosphate dehydrogenase (nicotinamide adenine dinucleotide phosphate) activity; glycerol-3-phosphate dehydrogenase [NADP+] activity; L-glycerol-3-phosphate:NADP oxidoreductase activity
Parent terms: is a glycerol-3-phosphate dehydrogenase [NAD(P)+] activity
